Organism: Homo sapiens
Source: Human Phenotype Ontology gene annotations

Genes with this phenotype in their diseases (25):
- OFD1 (OFD1 centriole and centriolar satellite protein): orofaciodigital syndrome I (OMIM:311200, 1/7)
- FRAS1 (Fraser extracellular matrix complex subunit 1): Fraser syndrome (ORPHA:2052, frequent)
- C2CD3 (C2 domain containing 3 centriole elongation regulator): Orofaciodigital syndrome type 14 (ORPHA:434179, frequent); orofaciodigital syndrome type 14 (OMIM:615948)
- DVL1 (dishevelled segment polarity protein 1): Autosomal dominant Robinow syndrome (ORPHA:3107, frequent); autosomal dominant Robinow syndrome 1 (OMIM:180700); autosomal dominant Robinow syndrome 2 (OMIM:616331, 7/11)
- DVL3 (dishevelled segment polarity protein 3): Autosomal dominant Robinow syndrome (ORPHA:3107, frequent); autosomal dominant Robinow syndrome 3 (OMIM:616894, 3/3)
- CEP120 (centrosomal protein 120): short-rib thoracic dysplasia 13 with or without polydactyly (OMIM:616300)
- DYNC2H1 (dynein cytoplasmic 2 heavy chain 1): asphyxiating thoracic dystrophy 3 (OMIM:613091, occasional); Short rib-polydactyly syndrome, Verma-Naumoff type (ORPHA:93271, occasional)
- IPO8 (importin 8): VISS syndrome (OMIM:619472, 1/9)
- HNRNPK (heterogeneous nuclear ribonucleoprotein K): Au-Kline syndrome (OMIM:616580, 1/2); Neurodevelopmental disorder-craniofacial dysmorphism-cardiac defect-skeletal anomalies syndrome due to 9q21.3 microdeletion (ORPHA:352665, occasional); Neurodevelopmental disorder-craniofacial dysmorphism-cardiac defect-skeletal anomalies syndrome due to a point mutation (ORPHA:453504, occasional)
- RIPK4 (receptor interacting serine/threonine kinase 4): CHAND syndrome (ORPHA:1401, frequent)
- DYNC2I1 (dynein 2 intermediate chain 1): Short rib-polydactyly syndrome, Verma-Naumoff type (ORPHA:93271, occasional)
- WNT5A (Wnt family member 5A): Autosomal dominant Robinow syndrome (ORPHA:3107, frequent); autosomal dominant Robinow syndrome 1 (OMIM:180700)
- WDR35 (WD repeat domain 35): Short rib-polydactyly syndrome, Verma-Naumoff type (ORPHA:93271, occasional)
- DYNC2I2 (dynein 2 intermediate chain 2): Short rib-polydactyly syndrome, Verma-Naumoff type (ORPHA:93271, occasional)
- DDX59 (DEAD-box helicase 59): Orofaciodigital syndrome type 5 (ORPHA:2919, frequent); orofaciodigital syndrome V (OMIM:174300, 2/3)
- ROR2 (ROR family WNT receptor 2): autosomal recessive Robinow syndrome (OMIM:268310, 17/22); Autosomal recessive Robinow syndrome (ORPHA:1507, frequent)
- IFT80 (intraflagellar transport 80): Short rib-polydactyly syndrome, Verma-Naumoff type (ORPHA:93271, occasional)
- ALX3 (ALX homeobox 3): Frontorhiny (ORPHA:391474, frequent)
- DHCR7 (7-dehydrocholesterol reductase): Smith-Lemli-Opitz syndrome (ORPHA:818, occasional)
- FREM2 (FRAS1 related extracellular matrix 2): Fraser syndrome (ORPHA:2052, frequent)
- FZD2 (frizzled class receptor 2): Autosomal dominant Robinow syndrome (ORPHA:3107, frequent)
- MCTP2 (multiple C2 and transmembrane domain containing 2): Distal deletion 15q syndrome (ORPHA:1596, frequent)
- GRIP1 (glutamate receptor interacting protein 1): Fraser syndrome (ORPHA:2052, frequent)
- NXN (nucleoredoxin): Autosomal recessive Robinow syndrome (ORPHA:1507, frequent)
- NEK1 (NIMA related kinase 1): Orofaciodigital syndrome type 2 (ORPHA:2751, frequent); orofaciodigital syndrome II (OMIM:252100, frequent)

Phenotype: Bifid tongue
Tongue with a median apical indentation or fork.
Identifier: HP:0010297
Synonyms: Bifurcated tongue; Bilobed tongue; Cleft tongue; Forked tongue; Split tongue
Parent terms: is a Abnormal tongue morphology
